Organism: Homo sapiens
Source: Harmonizome dataset Reactome Pathways 2024
Set type: pathway
Association: protein-pathway associations from curated pathways
Measurement: association by literature curation

Genes (9):
- PTGER4 (prostaglandin E receptor 4)
- TBXA2R (thromboxane A2 receptor)
- PTGFR (prostaglandin F receptor)
- PTGDR2 (prostaglandin D2 receptor 2)
- PTGER3 (prostaglandin E receptor 3)
- PTGER2 (prostaglandin E receptor 2)
- PTGDR (prostaglandin D2 receptor)
- PTGIR (prostaglandin I2 receptor)
- PTGER1 (prostaglandin E receptor 1)

Gene list: Prostanoid ligand receptors
Link: https://reactome.org/PathwayBrowser/#/R-HSA-391908
